Organism: Bos taurus
Source: Gene Ontology annotations
Aspect: biological process
Evidence codes: IBA biological aspect of ancestor; IEA electronic annotation

Genes annotated directly (3):
- SLC32A1 (solute carrier family 32 member 1): involved in, IBA
- SLC17A6 (solute carrier family 17 member 6): involved in, IBA
- SLC17A7 (solute carrier family 17 member 7): involved in, IBA; IEA

Further genes annotated to more specific terms (1):
SLC18A2

GO term: neurotransmitter loading into synaptic vesicle
The active transport of neurotransmitters into a synaptic vesicle. This import is fuelled by an electrochemical gradient across the vesicle membrane, established by the action of proton pumps.
Identifier: GO:0098700
Synonyms: neurotransmitter import into synaptic vesicle; neurotransmitter uptake into synaptic vesicle; synaptic vesicle neurotransmitter loading
Parent terms: is a neurotransmitter transport; is a establishment of localization in cell; part of synaptic vesicle cycle
Child terms with annotated genes: aminergic neurotransmitter loading into synaptic vesicle (1)
